# bifunctional

Organism: Homo sapiens
Source: Harmonizome dataset GeneRIF Biological Term Annotations
Set type: biological term
Association: gene-biological term associations from literature-supported statements describing functions of genes
Measurement: association by literature curation

Genes (58):
- AFF4 (ALF transcription elongation factor 4)
- AKT1 (AKT serine/threonine kinase 1)
- ARNT (aryl hydrocarbon receptor nuclear translocator)
- ATIC (5-aminoimidazole-4-carboxamide ribonucleotide formyltransferase/IMP cyclohydrolase)
- AURKA (aurora kinase A)
- CDNF (cerebral dopamine neurotrophic factor)
- CEBPB (CCAAT enhancer binding protein beta)
- CLU (clusterin)
- COASY (Coenzyme A synthase)
- COL2A1 (collagen type II alpha 1 chain)
- CXCL12 (C-X-C motif chemokine ligand 12)
- CXCR4 (C-X-C motif chemokine receptor 4)
- DLST (dihydrolipoamide S-succinyltransferase)
- EPAS1 (endothelial PAS domain protein 1)
- ERBB2 (erb-b2 receptor tyrosine kinase 2)
- ESR1 (estrogen receptor 1)
- F2 (coagulation factor II, thrombin)
- FIS1 (fission, mitochondrial 1)
- FOXO3 (forkhead box O3)
- GDF3 (growth differentiation factor 3)
- GNE (glucosamine (UDP-N-acetyl)-2-epimerase/N-acetylmannosamine kinase)
- HIF1A (hypoxia inducible factor 1 subunit alpha)
- HINFP (histone H4 transcription factor)
- HINT1 (histidine triad nucleotide binding protein 1)
- HOXA10 (homeobox A10)
- IFNG (interferon gamma)
- KDR (kinase insert domain receptor)
- KLF1 (KLF transcription factor 1)
- LARGE1 (LARGE xylosyl- and glucuronyltransferase 1)
- LTA4H (leukotriene A4 hydrolase)
- MANF (mesencephalic astrocyte derived neurotrophic factor)
- MAPK1 (mitogen-activated protein kinase 1)
- MAPK3 (mitogen-activated protein kinase 3)
- MAPK8 (mitogen-activated protein kinase 8)
- MAPKAPK2 (MAPK activated protein kinase 2)
- MCOLN1 (mucolipin TRP cation channel 1)
- NKX6-1 (NK6 homeobox 1)
- PAPSS1 (3'-phosphoadenosine 5'-phosphosulfate synthase 1)
- PLA2G2A (phospholipase A2 group IIA)
- POU2F2 (POU class 2 homeobox 2)
- PRDX6 (peroxiredoxin 6)
- PTGS2 (prostaglandin-endoperoxide synthase 2)
- RHOT1 (ras homolog family member T1)
- RHOT2 (ras homolog family member T2)
- RNU2-1 (RNA, U2 small nuclear 1)
- SET (SET nuclear proto-oncogene)
- SGMS2 (sphingomyelin synthase 2)
- SHC1 (SHC adaptor protein 1)
- SMN2 (survival of motor neuron 2, centromeric)
- SOX9 (SRY-box transcription factor 9)
- SP1 (Sp1 transcription factor)
- SP3 (Sp3 transcription factor)
- STH (saitohin)
- TAL1 (TAL bHLH transcription factor 1, erythroid differentiation factor)
- TAOK2 (TAO kinase 2)
- TNF (tumor necrosis factor)
- WEE1 (WEE1 G2 checkpoint kinase)
- ZBTB33 (zinc finger and BTB domain containing 33)
